# Edem3

Organism: Mus musculus
Source: miEAA, NPInter mature

microRNAs (9):
mmu-miR-125b-2-3p, mmu-miR-182-5p, mmu-miR-26a-5p, mmu-miR-26b-3p, mmu-miR-466l-3p, mmu-miR-6240, mmu-miR-693-3p, mmu-miR-710, mmu-miR-96-5p
